Organism: Homo sapiens
Source: Gene Ontology annotations
Aspect: molecular function
Evidence codes: IBA biological aspect of ancestor; IDA direct assay; IEA electronic annotation; ISS sequence or structural similarity; NAS non-traceable author statement

Genes annotated directly (11):
- PNPO (pyridoxamine 5'-phosphate oxidase): enables, IDA PMID:12824491; IEA
- NDOR1 (NADPH dependent diflavin oxidoreductase 1): enables, IDA PMID:10625700; IEA; IBA
- NOS3 (nitric oxide synthase 3): enables, NAS PMID:7488039; IEA; IBA
- HAO1 (hydroxyacid oxidase 1): enables, IDA PMID:18215067; IEA
- NOS1 (nitric oxide synthase 1): enables, IEA; ISS; IBA
- POR (cytochrome p450 oxidoreductase): enables, IEA; IBA
- MTRR (5-methyltetrahydrofolate-homocysteine methyltransferase reductase): enables, IDA PMID:11466310; IEA; IBA
- DUS2 (dihydrouridine synthase 2): enables, IDA PMID:26429968
- NOS2 (nitric oxide synthase 2): enables, IEA; ISS; IBA
- IYD (iodotyrosine deiodinase): enables, IDA PMID:25395621; IDA PMID:28157283; IEA
- PPCDC (phosphopantothenoylcysteine decarboxylase): enables, IDA PMID:14501115; IBA

Genes annotated directly: enables, IEA (4):
- HAO2 (hydroxyacid oxidase 2)
- NDUFV1 (NADH:ubiquinone oxidoreductase core subunit V1)
- TYW1 (tRNA-yW synthesizing protein 1 homolog)
- TYW1B (tRNA-yW synthesizing protein 1 homolog B)

Complexes and other annotated entities (1):
- Phosphopantothenoylcysteine decarboxylase complex: enables, NAS PMID:14501115

GO term: FMN binding
Binding to flavin mono nucleotide. Flavin mono nucleotide (FMN) is the coenzyme or the prosthetic group of various flavoprotein oxidoreductase enzymes.
Identifier: GO:0010181
Synonyms: flavin mononucleotide binding
Parent terms: is a ribonucleotide binding; is a anion binding
